Organism: Danio rerio
Source: FishEnrichr library Anatomy GeneRIF
Set type: genes linked to the term through PubMed papers that mention both

Genes (12):
- kif3a (kinesin family member 3A)
- cdk5 (cyclin dependent kinase 5)
- tal1 (T-cell acute lymphocytic leukemia 1)
- 192346
- her4.2 (hairy-related 4, tandem duplicate 2)
- rho (rhodopsin)
- dyrk2 (dual specificity tyrosine phosphorylation regulated kinase 2)
- med12 (mediator complex subunit 12)
- appb (amyloid beta precursor protein b)
- dpysl3 (dihydropyrimidinase like 3)
- appa (amyloid beta precursor protein a)
- dpysl2b (dihydropyrimidinase like 2b)

Set: neural rod
